Organism: Caenorhabditis elegans
Source: Alliance of Genome Resources disease annotations
Evidence codes: IEA electronic annotation

Associated genes (1):
- mspn-1 (Mitochondrial sorting homolog): implicated via orthology, IEA based on ATAD1 (Hsa)

Disease: hyperekplexia 4
A hyperekplexia that is characterized by extreme hypertonia, stiff and rigid appearance and that has material basis in homozygous mutation in the ATAD1 gene on chromosome 10q23.
Identifier: DOID:0080581
Synonyms: ATAD1-related condition; HKPX4
Parent terms: is a autosomal recessive disease; is a hyperekplexia
